GO term: Golgi cisterna membrane
Species: Xenopus tropicalis
Database: Gene Ontology annotations
Description: The lipid bilayer surrounding any of the thin, flattened compartments that form the central portion of the Golgi complex.
Identifier: GO:0032580
Synonyms: Golgi apparatus cisterna membrane; Golgi stack membrane
Parent terms: is a organelle membrane; part of Golgi cisterna
Child terms with annotated genes: Golgi cis cisterna membrane (2)
Aspect: cellular component
Evidence codes: IBA biological aspect of ancestor; IEA electronic annotation; ISS sequence or structural similarity

Genes annotated directly (4):
- golga2 (golgin A2): is active in, IBA
- gpr89b (G protein-coupled receptor 89B): is active in, IBA
- tmem87a (transmembrane protein 87A): is active in, IBA
- tmem87b (transmembrane protein 87B): located in, ISS | is active in, IBA

Genes annotated directly: located in, IEA (60):
LOC116409534, b4galt3, galnt1, LOC100497569, b4galt7, st3gal2, b4galt4, atp2c1, st3gal1, b4galt1l, golph3, sar1b, csgalnact1, b4galt5, LOC100497863, st6gal1, fut4, fut6.2, LOC100487812, b4galnt4, b4galt2, fut8, fut9, golim4, fut6,
uxs1, slc30a5, inpp5e, LOC100498016, fut2, st3gal4, chsy1, csgalnact2, golph3l, hace1, b4galt6, chsy3, mob4, fut1, LOC100485897, b4galt1, fut3, b4galt3l2, st3gal8, b4galt3l1, chpf2, scfd1, galnt2, nsg1, sort1,
fut5, b4galnt3, LOC101734627, st3gal3, sar1a, LOC101734556, fut7, chpf, psenen, st6gal2

Further genes annotated to more specific terms (1):
- slc30a7 (solute carrier family 30 (zinc transporter), member 7)
